BK-virus nephropathy
Homo sapiens, Enrichr library Rare Diseases AutoRIF ARCHS4 Predictions

Set type: genes associated with a disease
Resource: https://amp.pharm.mssm.edu/geneshot/

Genes (200):
NINJ1, CCR5, AKNA, ADAM8, STAT2, MYO9B, WAS, GAK, LCP2, RELB, GBP1, MX2, FOSL2, SECTM1, PML, STAT3, RNF19B, TBC1D2B, OAS1, ARHGEF1, IL4R, FCGRT, SH3BP1, CEBPB, APOL6,
CD4, CTDSP1, SMAP2, HLA-A, TRAPPC10, STXBP2, NUCB1, TLN1, RSAD2, PARP9, ICAM1, SHFL, MSC, HCK, TCIRG1, TYMP, RAPGEF1, TRAF1, ELF4, LCP1, BCL3, HLA-E, PRKCD, EPSTI1, DHX58,
LILRB1, EFHD2, PIM3, IFIT2, TMEM127, ARHGAP30, KIAA0040, UNC93B1, LAP3, DDX60L, CMPK2, KLF13, IRF9, SLC15A3, GPR132, OGFR, PPP1R18, LILRB4, RASSF5, NFKBIE, ARHGAP45, ARID5A, TNFAIP8, STX11, PILRA,
MAN2B1, IRF1, CD53, ADORA2A, PIK3R5, WIPF1, CTSZ, SLFN5, MOB3C, PLEKHO2, IL13RA1, NFKB2, RPS6KA1, NOD2, HELZ2, TGFB1, GBP2, SQOR, KCNQ1, OASL, TNIP1, ACSL1, GRN, TMBIM1, IRF5,
TOM1, CD274, STAT6, TNFRSF1B, ANXA11, RHOG, TAP1, GMIP, LYN, TLR2, IFIH1, PTPN1, ZNFX1, LRP10, KHNYN, TGOLN2, EHD1, MBD2, IGF2R, RNF213, ADCY7, AMPD3, TNFRSF14, MGAT1, EHBP1L1,
NLRC5, SAMD9, GNAI2, CYTH4, SUSD6, MYO1G, MVP, FURIN, FMNL1, NFKB1, PARP12, SLAMF7, DTX3L, TNFAIP2, N4BP1, STAT1, IFIT3, PTPN6, CYTH1, OAS3, RIPK1, IFI35, CCR1, PFKFB3, MAPKAPK2,
AP5B1, MX1, HCLS1, PARP14, ISG20, IFNGR2, SUN2, LILRB3, IRF7, NCF2, SBNO2, NCKAP1L, THEMIS2, PIK3AP1, ARHGAP27, TNFSF10, SOCS1, ADAR, CD40, EMILIN2, IL10RA, ITGAX, DOCK2, CSK, ARAP1,
CD48, PARP10, TEP1, ISY1-RAB43, GPSM3, LGALS9, CTSH, APOL3, SIGLEC1, TRIM25, OAS2, BTN3A3, LILRB2, VASP, OSCAR, ERAP1, TICAM1, TYK2, ELL, LAPTM5, LITAF, ZC3H12A, HLA-B, TRIM22, CTSS
